# polyprenyldihydroxybenzoate methyltransferase activity

Organism: Escherichia coli K-12
Source: Gene Ontology annotations
Aspect: molecular function
Evidence codes: IEA electronic annotation

Catalysis of the reaction: a 3,4-dihydroxy-5-all-trans-polyprenylbenzoate + S-adenosyl-L-methionine = a 3-methoxy,4-hydroxy-5-all-trans-polyprenylbenzoate + S-adenosyl-L-homocysteine + H+.

Genes annotated directly (1):
- ubiG (bifunctional 3-demethylubiquinone-8 3-O-methyltransferase and 2-octaprenyl-6-hydroxyphenol methylase): enables, IEA

Identifier: GO:0010420
Synonyms: 3,4-dihydroxy-5-polyprenylbenzoic acid O-methyltransferase activity
Parent terms: is a S-adenosylmethionine-dependent methyltransferase activity
